Organism: Danio rerio
Source: Gene Ontology annotations
Aspect: biological process
Evidence codes: IEA electronic annotation

Genes annotated directly (3):
- slc25a17 (solute carrier family 25 member 17): involved in, IEA
- slc35e3 (solute carrier family 35 member E3): involved in, IEA
- unc93a (unc-93 homolog A): involved in, IEA

Further genes annotated to more specific terms (40):
mfsd2aa, mfsd2b, slc37a2, shoc2, calhm3, slc35a3a, slc29a4b, slc25a42, rft1, slc37a4b, si:dkeyp-122a9.2, slc35a2, slc35d1b, slc25a25b, si:dkey-251i10.1, lrrc8ab, si:zfos-323e3.4, calhm5.1, slc35b4, slc28a1, calhm2.2, calhm1b, slc29a3, mfsd2ab, slc25a26,
slc29a1b, slc25a25a, lrrc8c, slc29a2, slc35b1, slc17a9a, slc25a23b, slc35a4, slc15a2, slc29a4a, slc25a17l, scfd1, slc25a24, slc35a5, slc35c1

GO term: carbohydrate derivative transport
The directed movement of a carbohydrate derivative into, out of or within a cell, or between cells, by means of some agent such as a transporter or pore.
Identifier: GO:1901264
Parent terms: is a transport
Child terms with annotated genes: hexose phosphate transport (2); nucleotide-sugar transmembrane transport (8); peptidoglycan transport (1); nucleoside transport (7); purine ribonucleotide transport (18); glycoprotein transport (1); glycolipid transport (1); lysophospholipid transport (3)
